Organism: Homo sapiens
Source: Harmonizome dataset GeneRIF Biological Term Annotations
Set type: biological term
Association: gene-biological term associations from literature-supported statements describing functions of genes
Measurement: association by literature curation

Genes (57):
ABCC1, ALOX15, ALOX5, ALOX5AP, AZU1, CCL26, COTL1, CP, CYBA, CYP4F3, CYSLTR1, CYSLTR2, EGR1, FADS1, FADS2, FCAR, GGT1, GSTA4, HLA-DPB1, HNRNPD, HRAS, IL13, IL18, ITGB1, LPCAT3,
LTA4H, LTB4R, LTB4R2, LTC4S, LYN, MBOAT7, MMP2, NFKB1, NOS1, NOS3, P2RY12, PDCD2, PDCD2L, PLA2G10, PLA2G1B, PLA2G4A, PLA2G5, PLCG1, PPARA, PPARG, PRKCD, PTGDR, PTGS1, PTGS2, RAF1,
RHOA, STAT1, STAT3, TGFB1, TLR2, TNFSF11, VEGFA

Set: leukotriene
